Organism: Homo sapiens
Source: Enrichr library Rummagene signatures
Set type: gene sets mined from supplementary tables of open-access papers
Resource: https://rummagene.com/

Labelled up (201):
CLSTN3, NEDD4, RHOJ, SLCO4A1, CD177, SLC39A8, TMEM52B, SENP8, RIGI, IFI27L2, KLHL12, TMA16, RNF125, DIO2, GSTM1, OTUD7B, GSPT2, OPTN, HEPH, ARAP3, NAPRT, ETS1, SMAD1, C1GALT1, RAB20,
ZBTB8A, HDHD3, CLEC3A, ERICH5, IFT80, IFI27, MGST1, RMI2, ATG12, SLC40A1, ATP8A1, PLEKHA8, RABL2A, S100A11, SH3D19, TMC7, PCBD1, PCNX4, CLEC11A, ABCD3, RABL2B, PTPDC1, NARS1, ZNF691, SCARF1,
CHPT1, CYP39A1, XBP1, RASGEF1A, KLF9, C1QTNF12, SHISA2, GFI1, RHOQ, TF, MFAP3L, SRXN1, PURA, EPHA7, F2RL3, KBTBD8, SDR42E1, MS4A2, ABCA13, MOCOS, RPE, PTPN12, CDK8, IL36R, RNF128,
SLFN13, FAM20C, COL6A6, THAP2, TBC1D8B, MOGAT2, NOCT, CDR2, C3, TMEM98, CASK, SLC16A1, OLR1, SACS, GNG11, MREG, PARP12, MSANTD3, OSGIN1, RHOV, IL1RAP, ARHGEF38, TMEM158, IL21R, PMP22,
PHKB, CMSS1, TCEAL8, TSLP, MCEMP1, CASD1, PDE8A, SRGN, PXYLP1, POGLUT3, INTS12, SLC22A15, IL18BP, CLU, SLC4A5, PIP5K1B, TNFSF14, DACH1, NCAM1, PAX8, LIM2, ZNF471, SDC2, DAB2IP, MBNL2,
FKBP11, UBE2L6, ALDH18A1, CCNO, PNP, GLCE, FAR2, RITA1, SMIM19, PTRH1, SLFN11, UQCR11, TBKBP1, CA13, PRNP, XK, RPEL1, DNAJB4, PKD2, HSPH1, GSTK1, CBR1, RPP38, MGAM, IRGM,
PDE2A, SLC7A4, PON3, PLEKHA8P1, XKR5, FAS, ZBTB40, DAB2, TNFSF13, NUCB2, DGAT2, BCL11A, STAMBPL1, MZF1, TMEM79, PRX, ASNS, NETO2, FBXO27, FBXO30, EFNB1, HNMT, PHOSPHO1, RASSF8, CPOX,
ELANE, F5, IFI27L1, TMEM273, TIPE1, GSTM5, NDUFS5, FNBP1L, MAGED2, MTFP1, LHFPL6, NXPE2, AFAP1, CLEC2D, SLC44A4, SGMS2, USP2, ZNF235, MGAT4A, VCAM1, SELENOP, PWWP2B, APLP2, LIMA1, CCDC126,
PBDC1

Gene set: PMC5792454-mmc2.xlsx-Table S5-Table S5 Genes Up Or Down Regulated In Murine Hoxa9 IRX3 Leukemias Versus Hoxa9 MTV Leukemias Gene Ontology Annotations
Study: PMC5792454
